Therapeutic Target Database, clinical trial target

Drugs by highest clinical status
Phase 1/2: RP-L201
Discontinued in Phase 2: UK-279,276 (antagonist); BMS-587101 (inhibitor)
Discontinued in Phase 1: MLN-2201
Investigative: A-286982 (inhibitor)

Function: Integrin ITGAL/ITGB2 is also a receptor for the secreted form of ubiquitin-like protein ISG15; the interaction is mediated by ITGAL. Integrins ITGAM/ITGB2 and ITGAX/ITGB2 are receptors for the iC3b fragment of the third complement component and for fibrinogen. Integrin ITGAX/ITGB2 recognizes the sequence G-P-R in fibrinogen alpha-chain. Integrin ITGAM/ITGB2 recognizes P1 and P2 peptides of fibrinogen gamma chain. Integrin ITGAM/ITGB2 is also a receptor for factor X. Integrin ITGAD/ITGB2 is a receptor for ICAM3 and VCAM1. Contributes to natural killer cell cytotoxicity. Involved in leukocyte adhesion and transmigration of leukocytes including T-cells and neutrophils. Triggers neutrophil transmigration during lung injury through PTK2B/PYK2-mediated activation. Integrin ITGAL/ITGB2 in association with ICAM3, contributes to apoptotic neutrophil phagocytosis by macrophages. In association with alpha subunit ITGAM/CD11b, required for CD177-PRTN3-mediated activation of TNF primed neutrophils. Integrin ITGAL/ITGB2 is a receptor for ICAM1, ICAM2, ICAM3 and ICAM4.
Class: Integrin
Synonyms: MFI7; Integrin alpha-M/beta-2; Complement receptor C3 subunit beta; Cell surface adhesion glycoproteins LFA-1/CR3/p150,95 subunit beta; CD18
Gene: ITGB2
Target: Integrin beta-2 (ITGB2)
